# Ebf1

Organism: Mus musculus
Source: miEAA, TransmiR Transcription factors precursor

microRNAs (201):
mmu-mir-101c, mmu-mir-103-1, mmu-mir-103-2, mmu-mir-1191b, mmu-mir-1192, mmu-mir-12181, mmu-mir-12188, mmu-mir-12191, mmu-mir-12195, mmu-mir-12201, mmu-mir-12202, mmu-mir-12204, mmu-mir-1224, mmu-mir-130b, mmu-mir-132, mmu-mir-139, mmu-mir-142a, mmu-mir-15a, mmu-mir-15b, mmu-mir-16-1, mmu-mir-16-2, mmu-mir-1668, mmu-mir-183, mmu-mir-1843a, mmu-mir-1933,
mmu-mir-1948, mmu-mir-1954, mmu-mir-1958, mmu-mir-1964, mmu-mir-1967, mmu-mir-207, mmu-mir-212, mmu-mir-22, mmu-mir-23a, mmu-mir-23b, mmu-mir-24-1, mmu-mir-24-2, mmu-mir-26b, mmu-mir-27a, mmu-mir-27b, mmu-mir-28a, mmu-mir-297a-2, mmu-mir-297a-3, mmu-mir-297a-4, mmu-mir-297b, mmu-mir-297c, mmu-mir-301b, mmu-mir-3064, mmu-mir-3074-2, mmu-mir-3102,
mmu-mir-32, mmu-mir-320, mmu-mir-338, mmu-mir-345, mmu-mir-3473d, mmu-mir-3473f, mmu-mir-3473g, mmu-mir-449a, mmu-mir-449b, mmu-mir-449c, mmu-mir-466a, mmu-mir-466b-1, mmu-mir-466b-2, mmu-mir-466b-3, mmu-mir-466b-4, mmu-mir-466b-5, mmu-mir-466b-6, mmu-mir-466b-7, mmu-mir-466b-8, mmu-mir-466c-1, mmu-mir-466c-2, mmu-mir-466c-3, mmu-mir-466d, mmu-mir-466e, mmu-mir-466f-1,
mmu-mir-466f-2, mmu-mir-466f-3, mmu-mir-466g, mmu-mir-466h, mmu-mir-466l, mmu-mir-466m, mmu-mir-466n, mmu-mir-466o, mmu-mir-466p, mmu-mir-467a-1, mmu-mir-467a-10, mmu-mir-467a-2, mmu-mir-467a-3, mmu-mir-467a-4, mmu-mir-467a-5, mmu-mir-467a-6, mmu-mir-467a-7, mmu-mir-467a-8, mmu-mir-467a-9, mmu-mir-467b, mmu-mir-467c, mmu-mir-467d, mmu-mir-467e, mmu-mir-5104, mmu-mir-5107,
mmu-mir-5121, mmu-mir-5125, mmu-mir-6236, mmu-mir-6371, mmu-mir-6374, mmu-mir-6409, mmu-mir-669a-1, mmu-mir-669a-10, mmu-mir-669a-11, mmu-mir-669a-12, mmu-mir-669a-2, mmu-mir-669a-3, mmu-mir-669a-4, mmu-mir-669a-5, mmu-mir-669a-6, mmu-mir-669a-7, mmu-mir-669a-8, mmu-mir-669a-9, mmu-mir-669b, mmu-mir-669c, mmu-mir-669d, mmu-mir-669d-2, mmu-mir-669e, mmu-mir-669f, mmu-mir-669g,
mmu-mir-669h, mmu-mir-669i, mmu-mir-669j, mmu-mir-669k, mmu-mir-669l, mmu-mir-669m-1, mmu-mir-669m-2, mmu-mir-669o, mmu-mir-669p-1, mmu-mir-669p-2, mmu-mir-681, mmu-mir-684-2, mmu-mir-6896, mmu-mir-6916, mmu-mir-6919, mmu-mir-6927, mmu-mir-6928, mmu-mir-6934, mmu-mir-6935, mmu-mir-694, mmu-mir-6940, mmu-mir-6941, mmu-mir-6944, mmu-mir-6947, mmu-mir-6952,
mmu-mir-6974, mmu-mir-6988, mmu-mir-6989, mmu-mir-6991, mmu-mir-6994, mmu-mir-6996, mmu-mir-6999, mmu-mir-7001, mmu-mir-7003, mmu-mir-7004, mmu-mir-7006, mmu-mir-7011, mmu-mir-7023, mmu-mir-7032, mmu-mir-7036a, mmu-mir-7037, mmu-mir-7040, mmu-mir-7043, mmu-mir-7045, mmu-mir-7046, mmu-mir-7049, mmu-mir-7051, mmu-mir-7053, mmu-mir-7055, mmu-mir-707,
mmu-mir-7077, mmu-mir-7078, mmu-mir-7082, mmu-mir-7086, mmu-mir-7116, mmu-mir-7118, mmu-mir-713, mmu-mir-7213, mmu-mir-7214, mmu-mir-7578, mmu-mir-762, mmu-mir-7647, mmu-mir-7653, mmu-mir-7659, mmu-mir-7675, mmu-mir-7683, mmu-mir-7a-1, mmu-mir-8093, mmu-mir-8097, mmu-mir-8111, mmu-mir-8113, mmu-mir-8115, mmu-mir-8116, mmu-mir-8120, mmu-mir-879,
mmu-mir-96
